HOXB2 (homeobox B2)
Homo sapiens, ChEA3 tissue library, upper GI

Content: genes co-expressed with the factor in samples of this tissue

Co-expressed genes (300):
RP1-232L22__A.1, ENO1P2, RP11-1036F1.1, NPM1P4, SPDYE7P, SERPINB6, NF1P8, RP11-157L10.1, WBP4, PFN3, CFAP300, RP11-7G12.1, COLEC10, MIR9-1HG, RPL5P25, ETV2, TSPAN10, TMSB15A, GABARAP, RPL27A, LSM5, PIP4P2, TET1, EXTL1, AC104306.1,
OSGEPL1, ZNF536, DENND2B, IGFL2, APIP, TMEM213, USP21, SERTAD3, ISY1, CERKL, GLIPR2, NAP1L1, CGA, ESYT3, MOCS1, SIRPB1, OR5B19P, IGKV1OR22-5, TMEM258, CTC-457E21.10, SMCO4, OR6U2P, OR5BD1P, SNAPC5P1, TMSB15B,
EID1, OR10J7P, RPL23AP52, SP110, ATG12, RP11-495P10.4, HPF1, ITGAE, RP1-95L4.4, BAG2, RSRC2, MTCL3, RP11-108M9.5, HGF, HSPA1A, SSU72L1, RP11-388E23.3, IGKV1OR2-11, IGKV1OR2-9, PRYP6, H3-3B, SHD, RP11-496I2.8, RPS18P13, AC244489.1,
IQCF5, RP11-616M22.10, RP11-589C21.2, PRSS55, NPIPA8, MED28P2, MTCO1P52, RP11-143N13.4, RP11-583F24.4, RPS28, RP11-382F24.1, SERTM1, TMEM11, RP11-810K23.9, MCMDC2, RPS24P17, CENATAC, SMIM29, TRAJ58, OR9I3P, TSG101, PRSS3P1, VBP1, AHCYP8, RP11-927P21.9,
HSFY5P, IFFO1, FBXO5, RPS27A, TRAJ35, KIAA1549L, TRAJ11, VN1R3, ATG4C, TRBV7-8, OR6B2, MTERF2, OR5BR1P, TRAJ39, RP11-529P9.1, CREB1, MRPL57, TRAJ42, RP11-344E13.1, GRM7, RPL32, MCRIP1, H2AP, RP11-212D3.2, RFTN2,
RP11-175I6.1, OR2A1, GLUD1P6, STAT4, MRPS6, RPS12, RPL6P8, KBTBD7, RP4-604G5.3, CTD-2057D4.2, RP11-746M1.8, VN1R28P, CTD-2323K18.3, RP11-641A6.8, TMEM167AP1, RP6-99M1.1, IGLC5, OR4N4, RP11-983G14.2, OR10G1P, HYPK, RP11-846F4.14, MISO1, PPP1R2P5, GJC3,
TMEM121, BTG1, IGLV3-29, RPL37, CRPP1, AC007969.4, MOB1AP1, AC009491.1, RP11-144M17.1, RP11-305F5.2, RP11-1236K1.11, OR5J2, IGLC6, IGLV8OR8-1, ABC13-48559800H2.2, GSTM2P1, OR6C68, PRAMEF10, TRMT112P5, OR3A5P, DPPA3P3, TIMM10, RP11-864G5.7, MROH4P, OR7H2P,
OR1D5, CREB5, EIF4A1P9, AC027612.6, RP11-54D18.4, RP1-72E17.2, MRPS18C, PRSS3P5, RP11-270M14.1, RNASE12, RP11-485B17.10, RP11-502F1.2, TRAJ49, RP11-109N23.1, OR5BB1P, ZNF618, RP11-294C11.11, RP11-178A10.3, TRAV28, CYP27A1, TRAJ47, RHOXF1P2, GPC6, RP11-550A9.1, SERPINA15P,
OR52P2P, RP11-294C11.3, COA1, E2F4P1, HMGN2P21, TRBV24-1, RP11-392E22.3, RPLP1, RP11-815D16.1, ABCG4, OR5AC1, RP13-644M16.5, OR5AK1P, MRGPRX4, TRAJ23, RP11-502M1.1, SCML1, RP11-459D20.1, CYP4F44P, RP4-775C13.3, TAFA2, RP11-420K14.9, LCE2C, OR5B2, NDUFAF4,
RP11-73E17.3, RP1-305B16.3, TRDV1, SGO1, POLR2F, RP11-815I9.3, CTD-2547E10.5, TRAJ13, HMGN2P16, OR7E140P, RP11-235D19.2, DNAJC12, KLHL8, NSRP1, CEP57L1P1, RPL23AP3, RP11-294C11.1, OR10R2, IGKV1-32, RP11-678D18.1, AC010153.3, CTD-2061E19.1, GLYCAM1, MRPL35P4, TWIST2,
PA2G4P4, FAAP20, RP11-467L13.5, RP11-93H12.3, SMIM7, RP11-849F2.7, IGLVI-70, CTC-359D24.3, EIF5AL1, COMMD8, RP11-848P1.9, VN1R40P, HOXB3, VAMP2, CDK4, OR6C4, H2AC25, CTB-60E11.12, RP11-203P23.2, RP11-60E8.2, RP11-321E2.13, AASDHPPT, AC006539.6, AL355480.2, RP11-286B5.1,
RPL35AP18, TXNDC15, CTD-2315A10.2, ZNF886P, FMO7P, CH507-154B10.3, OR2M7, RP13-278H16.2, RP11-12N13.2, IGLVI-63, POM121L12, MED15P3, IGHVIII-25-1, RP11-1360M22.2, RP11-468N14.10, TRBV6-4, RNF25, TRBV12-2, OR4K13, MTND1P35, IGLV3-31, RP11-490D19.11, AC090955.5, TRBVA, RPL21P75
